McGillivray syndrome
Homo sapiens, Enrichr library Rare Diseases AutoRIF Gene Lists

Set type: genes associated with a disease
Resource: https://amp.pharm.mssm.edu/geneshot/

Genes (70):
DYRK1A, PHF10, CBS, HAND2, FGFR3, CDKN1C, NEUROG2, TWIST1, JAM3, PKD2, GRIP1, PTPN11, PITX2, PTEN, DLL1, HMGA2, TUBA1A, PURA, ADAMTS15, IGF2, DNMT1, GRID2, MTRR, MAT1A, NSD1,
BMP3, TGFB2, ANK2, KCNJ1, MTHFR, CREBBP, SRCAP, MTR, IBSP, SPARCL1, SMAD3, DUX4, ARX, NF1, TGFBR1, NFRKB, LEMD3, FGFR2, EZH2, IPO13, FOXL2, FGF2, SMAD2, FGFR1, BAP1,
ARFGEF2, SLC12A3, PRKG2, MAPK10, SEC31A, NSDHL, KIT, VHL, UBC, ZFY, TGFB3, TGFBR2, PLAGL1, FLNA, DMP1, APP, PTER, RASGEF1B, PEG10, DMD
